Organism: Homo sapiens
Source: Harmonizome dataset GO Biological Process Annotations 2015
Set type: biological process

Genes (116):
MT3, ATP13A2, ACER1, STAR, SLC25A23, CDK2, RASA4, AQP2, NFATC3, PPARGC1A, MT1A, CRHBP, BRAF, CDKN1B, DPEP1, EDN1, KRT10, MMP3, KCNK3, MT1B, CEBPA, CAMK2D, PRKN, JUNB, ECT2,
FAS, CYP11B2, HVCN1, AQP1, DMTN, CALR, CACNA1H, HMOX1, IL4, TPH2, MEF2A, FABP4, TH, CDH1, BECN1, TNFSF4, CHP2, ANK3, HSD17B1, XRCC4, MYOG, ID2, ALOX15, BNIP3, THBS1,
ALOX5AP, RASGRP2, PRNP, GSN, LIG4, CARF, CAPN3, MT1M, GPLD1, LCE1D, FBP1, CLIC4, MAPK8, KCNC2, MEF2C, CRP, SLC34A1, SERPINF1, BAD, GSK3A, FOS, SLC11A2, SNCA, AKR1C3, KCNA1,
GRIN1, PPIF, AOC1, IQGAP1, SHH, NFATC4, RYR3, NPTX1, OGG1, FOSB, PPARG, MT2A, TSPO, MT1H, CYP11A1, CD86, TFAP2A, FOXO1, CACYBP, SFTPC, SCN5A, ATRX, CYP1A2, CREB1, SPIDR,
MT1X, SOD1, NEUROD2, CYP11B1, JUND, FSTL3, TRAF2, SLC25A24, LRRK2, JUN, CCNB1, MT1E, MT1G, WNT5A, BLM, MT1F

Gene set: cellular response to inorganic substance
Any process that results in a change in state or activity of a cell (in terms of movement, secretion, enzyme production, gene expression, etc.) as a result of an inorganic substance stimulus. (Gene Ontology, GO_0071241)
Link: http://amigo.geneontology.org/amigo/term/GO:0071241
